Hot cross bun sign
Homo sapiens, Human Phenotype Ontology gene annotations

A cruciform-shaped hyperintensity within the pons found on T2-weighted magnetic resonance imaging (MRI).

Identifier: HP:0041056
Parent terms: is a Abnormal pons morphology

Genes with this phenotype in their diseases (1):
- FTH1 (ferritin heavy chain 1): neurodegeneration with brain iron accumulation 9 (OMIM:620669, 1/5)
